Organism: Candida albicans SC5314
Source: Candida Genome Database phenotype annotations

Genes whose perturbation gives this phenotype (1):
- HOG1 (mitogen-activated protein kinase): null, homozygous diploid, classical genetics PMID:29588408

Phenotype: resistance to chemicals: decreased (nitric oxide)
Parent terms: is a resistance to chemicals: decreased
